negative regulation of CD40 signaling pathway
Homo sapiens, miEAA, miRPathDB GO Biological process mature

microRNAs (2):
hsa-miR-6837-3p hsa-miR-6754-3p
